Organism: Canis lupus familiaris
Source: Gene Ontology annotations
Aspect: molecular function
Evidence codes: IEA electronic annotation

Genes annotated directly (2):
- A0A8I3NXQ5: enables, IEA
- ECHDC1 (ethylmalonyl-CoA decarboxylase 1): enables, IEA

GO term: methyl/ethyl malonyl-CoA decarboxylase activity
Catalysis of the reaction: (S)-methylmalonyl-CoA + H+ = CO2 + propanoyl-CoA or (2S)-ethylmalonyl-CoA + H+ = butanoyl-CoA + CO2.
Identifier: GO:0004492
Parent terms: is a carboxy-lyase activity
